Organism: Aspergillus nidulans FGSC A4
Source: Gene Ontology annotations
Aspect: biological process
Evidence codes: IEA electronic annotation

Genes annotated directly (1):
- aciA: involved in, IEA

GO term: formate catabolic process
The chemical reactions and pathways resulting in the breakdown of formate, also known as methanoate, the anion HCOO- derived from methanoic (formic) acid.
Identifier: GO:0042183
Synonyms: formate breakdown; formate catabolism; formate degradation; formic acid catabolic process; formic acid catabolism
Parent terms: is a formate metabolic process; is a monocarboxylic acid catabolic process
